GO term: half bridge of spindle pole body
Species: Aspergillus nidulans FGSC A4
Database: Gene Ontology annotations
Description: Structure adjacent to the plaques of the spindle pole body.
Identifier: GO:0005825
Parent terms: is a cellular anatomical structure; part of spindle pole body
Child terms with annotated genes: half bridge of mitotic spindle pole body (3)
Aspect: cellular component
Evidence codes: IBA biological aspect of ancestor

Genes annotated directly (2):
- ANIA_06914 (EF-hand superfamily Ca2+-modulated protein): is active in, IBA
- cdc31 (centrin): is active in, IBA

Further genes annotated to more specific terms (3):
ANIA_04867 ANIA_05873 mipA
